Organism: Drosophila melanogaster
Source: Gene Ontology annotations
Aspect: cellular component
Evidence codes: IBA biological aspect of ancestor; IEA electronic annotation; ISS sequence or structural similarity; NAS non-traceable author statement

Genes annotated directly (5):
- CG8142 (uncharacterized protein): part of, IBA
- Gnf1: part of, NAS PMID:9647634; IEA
- RfC3: part of, ISS; IBA
- RfC38: part of, ISS; IBA
- RfC4: part of, ISS; IBA

GO term: DNA replication factor C complex
A complex that loads the DNA polymerase processivity factor proliferating cell nuclear antigen (PCNA) onto DNA, thereby permitting processive DNA synthesis catalyzed by DNA polymerase. In eukaryotes the complex consists of five polypeptides.
Identifier: GO:0005663
Synonyms: activator 1 complex; RFC complex
Parent terms: is a protein-containing complex; part of replication fork
